Organism: Homo sapiens
Source: miEAA, miRPathDB KEGG mature

microRNAs (5):
hsa-miR-544b, hsa-miR-4673, hsa-miR-193b-3p, hsa-miR-30a-5p, hsa-miR-4645-5p

microRNA set: Nucleotide excision repair
